Phenotype: Lamina lucida cleavage
Species: Homo sapiens
Database: Human Phenotype Ontology gene annotations
Description: The formation of bullae (blisters) with cleavage in the lamina lucida layer of the skin.
Identifier: HP:0003341
Synonyms: Blistering with junctional split; Junctional split; Subepidermal blistering with cleavage in the lamina lucida
Parent terms: is a Subepidermal blistering

Genes with this phenotype in their diseases (10):
- ITGA6 (integrin subunit alpha 6): junctional epidermolysis bullosa with pyloric atresia (OMIM:226730, 2/2); epidermolysis bullosa, junctional 6, with pyloric atresia (OMIM:619817, 2/2)
- ITGB4 (integrin subunit beta 4): junctional epidermolysis bullosa with pyloric atresia (OMIM:226730, 2/2); Epidermolysis bullosa simplex with pyloric atresia (ORPHA:158684, frequent); epidermolysis bullosa, junctional 5A, intermediate (OMIM:619816, 1/1)
- LAMA3 (laminin subunit alpha 3): junctional epidermolysis bullosa Herlitz type (OMIM:226700, 1/1); epidermolysis bullosa, junctional 2B, severe (OMIM:619784, 1/1)
- KRT14 (keratin 14): Epidermolysis bullosa simplex with mottled pigmentation (ORPHA:79397, very frequent); Autosomal dominant generalized epidermolysis bullosa simplex, intermediate form (ORPHA:79399, very frequent); Localized epidermolysis bullosa simplex (ORPHA:79400, very frequent)
- COL7A1 (collagen type VII alpha 1 chain): Dystrophic epidermolysis bullosa pruriginosa (ORPHA:89843, occasional)
- COL17A1 (collagen type XVII alpha 1 chain): epidermolysis bullosa, junctional 4, intermediate (OMIM:619787, 1/1)
- PLEC (plectin): junctional epidermolysis bullosa with pyloric atresia (OMIM:226730, 2/2); Epidermolysis bullosa simplex with pyloric atresia (ORPHA:158684, frequent)
- LAMB3 (laminin subunit beta 3): junctional epidermolysis bullosa Herlitz type (OMIM:226700, 1/1)
- KRT5 (keratin 5): Epidermolysis bullosa simplex with circinate migratory erythema (ORPHA:158681, frequent); Epidermolysis bullosa simplex with mottled pigmentation (ORPHA:79397, very frequent); Autosomal dominant generalized epidermolysis bullosa simplex, intermediate form (ORPHA:79399, very frequent); 1 more
- LAMC2 (laminin subunit gamma 2): junctional epidermolysis bullosa Herlitz type (OMIM:226700, 1/1); epidermolysis bullosa, junctional 3A, intermediate (OMIM:619785, 1/1); epidermolysis bullosa, junctional 3B, severe (OMIM:619786, 1/1)
